PID_NFKAPPAB_ATYPICAL_PATHWAY
Rattus norvegicus, MSigDB C2, Enrichment Map gene sets

Note: members projected from human orthologs

Genes (16):
- Arrb2 (arrestin, beta 2)
- Bcl3 (BCL3, transcription coactivator)
- Csnk2a1 (casein kinase 2 alpha 1)
- Csnk2a2 (casein kinase 2 alpha 2)
- Csnk2b (casein kinase 2 beta)
- Ikbkb (inhibitor of nuclear factor kappa B kinase subunit beta)
- Lck (LCK proto-oncogene, Src family tyrosine kinase)
- Mapk14 (mitogen activated protein kinase 14)
- Nfkb1 (nuclear factor kappa B subunit 1)
- Nfkbia (NFKB inhibitor alpha)
- Pik3r1 (phosphoinositide-3-kinase regulatory subunit 1)
- Rel (REL proto-oncogene, NF-kB subunit)
- Rela (RELA proto-oncogene, NF-kB subunit)
- Src (SRC proto-oncogene, non-receptor tyrosine kinase)
- Sspo (SCO-spondin)
- Syk (spleen associated tyrosine kinase)
